Organism: Homo sapiens
Source: Enrichr library Rare Diseases GeneRIF ARCHS4 Predictions
Set type: genes associated with a disease
Resource: https://www.ncbi.nlm.nih.gov/gene/about-generif

Genes (200):
ACOD1 ACSL1 ADAM8 ADGRE2 ADORA2A ADPRH AMPD3 AP5B1 APOBR AQP9 ARAP1 ARHGAP31 ARHGEF2 ARID5A B4GALT5 BCL3 C5AR1 CASP5 CCL3 CCL3L3 CCR5 CCRL2 CD274 CD4 CD40
CD68 CEBPB CHMP4B CLCF1 CMPK2 CREG1 CTSZ CXCL3 CXCL8 CYTH1 CYTH4 DHX58 DRAM1 DUSP5 EFHD2 EHBP1L1 EHD1 ELF4 ELL EMILIN2 FCGRT FERMT3 FFAR3 FGR FMNL1
FOSL2 FURIN GBP2 GMIP GNAI2 GPR132 GPR84 GPSM3 GRAMD1A GRN HCK HELZ2 HLA-A HLA-E ICAM1 IER3 IFIH1 IFNGR2 IL10RA IL15RA IL1B IL1RN IL27 IL4R IRAK2
IRF1 IRF5 IRF7 ISY1-RAB43 ITGAX KDM6B KMO LACTB LAPTM5 LCP2 LGALS9 LILRB1 LILRB2 LILRB3 LILRB4 LILRB5 LITAF LRP10 LYN MAN2B1 MAP2K3 MAPKAPK2 METRNL MGAT1 MMP19
MOB3C MSC MSN MX2 MYO1G MYO9B N4BP1 NCF2 NFKB1 NFKB2 NFKBIE NINJ1 NIPAL4 NOD2 OASL OGFR OSCAR PARP12 PFKFB3 PIK3AP1 PIK3R5 PILRA PIM3 PLAUR PLEKHO1
PLEKHO2 PML PPP1R18 PRKCD PSAP PTGS2 PTPN1 RAB35 RAB7B RAPGEF1 RASSF5 RELB RHOG RIN3 RIPK1 RNF19B SAMSN1 SBNO2 SECTM1 SERPINB2 SIGLEC1 SIGLEC9 SIRPA SLAMF1 SLAMF7
SLC15A3 SLC2A6 SLC43A2 SMAP2 SOCS1 SOCS3 SOD2 SPHK1 SPI1 SPSB1 SQOR SRC STAT5A STAT6 STK40 STX11 STXBP2 SUSD6 TAP1 TCIRG1 TGFB1 THEMIS2 TICAM1 TLN1 TLR2
TLR4 TLR8 TMBIM1 TMEM127 TNF TNFAIP2 TNFAIP8 TNFRSF14 TNFRSF1B TNFSF9 TNIP1 TNIP3 TOM1 TRAF1 TRIM25 TRIP10 TYMP TYROBP UNC93B1 USP12 VASP VAV1 WAS ZC3H12A ZNFX1

Gene list: Human parvovirus B19 infection
